Gene set: PMC8967035-pone.0262378.s009.xlsx-5nM Ful down-ZR751
Species: Homo sapiens
Database: Enrichr library Rummagene signatures
Study: PMC8967035
Set type: gene sets mined from supplementary tables of open-access papers
Resource: https://rummagene.com/

Labelled down (203):
A4GALT, ABCB9, ABTB2, ADCY9, ADD3, AMOTL1, ANGPTL4, ANKRD22, ARHGEF26, ARHGEF37, ARRB1, ATP1B1, AXIN2, B3GNT3, BAG3, BAMBI, BCAR3, BCL3, BCL6, BCOR, C1GALT1, C5AR2, CCND1, CDC42EP1, CDC42EP4,
CDR2L, CGN, CHST15, CISH, CLDN4, CXCL12, CXCR4, CXXC5, CYP2B6, DEPTOR, DLC1, DTX4, DUSP10, DUSP5, EEIG1, EFNA3, EFNB2, EGLN2, EGR3, ELF3, ENC1, EPN3, ERRFI1, FAM110C, FAM234B,
FGD3, FOSL2, FOXA3, FOXI1, FOXO6, FRK, GADD45B, GCNT1, GLIS2, GLUL, GRB7, GREB1, GRHL1, GRHL2, HDAC5, HEY2, HILPDA, HOXC13, HOXC4, HR, HSH2D, IER3, IGFBP4, IL6ST, IRF2BPL,
IRS1, ITPKC, ITPRIPL2, KCNF1, KCNK5, KCNN4, KCTD6, KIAA0040, KIAA1671, KLF3, KLF4, LFNG, LIPH, LRATD1, LRIG1, LRRK2, LYPD3, MACC1, MBOAT1, MID1IP1, MIDN, MREG, MSX2, MYB, MYLIP,
MYORG, MYRFL, NAV1, NECTIN4, NEDD9, NR2F2, NRIP1, NXPH3, OSGIN1, OSR2, P2RY2, PALMD, PARD6B, PCDH1, PDGFB, PER2, PEX11A, PFKFB3, PGR, PHLDA1, PIK3R3, PITX1, PLEKHA6, PLEKHF1, PLEKHS1,
PPP1R3B, PRAG1, PRKCD, PRR15L, PRSS8, PXK, RAB20, RAB30, RALGPS2, RAPGEFL1, RARA, RARG, RASD2, RBBP8, RBBP8NL, RERG, RGS16, RHOV, RHPN2, RHPN2P1, RIN2, RND1, RND3, RNF144B, RNF223,
RTN4RL1, RUNX1, S1PR3, SELENBP1, SH2D4A, SH3BP5, SHROOM2, SHROOM3, SIX4, SLC2A1, SLC2A14, SLC2A3, SLC38A2, SLC52A3, SOX13, SOX4, SP6, SPATA13, SPDEF, SPSB1, ST3GAL1, STC1, STC2, SUSD6, SYBU,
TBC1D9, TCAF2, TCAF2C, TENT5C, TFAP2C, TLE3, TMEM229B, TMEM86A, TNFRSF1A, TNS4, TOB1, TRAF5, TRIB1, TRIL, TRIM16, TRIM16L, TSC22D1, TSC22D3, TSKU, TSPAN5, TUFT1, UGCG, USP53, VASN, VDR,
ZBTB10, ZNF385A, ZNF703
